Gene list: osmr
Species: Homo sapiens
Database: Harmonizome dataset GeneRIF Biological Term Annotations
Description: oncostatin M receptor. This gene encodes a member of the type I cytokine receptor family. The encoded protein heterodimerizes with interleukin 6 signal transducer to form the type II oncostatin M receptor and with interleukin 31 receptor A to form the interleukin 31 receptor, and thus transduces oncostatin M and interleukin 31 induced signaling events. Mutations in this gene have been associated with familial primary localized cutaneous amyloidosis. Alternatively spliced transcript variants encoding different isoforms have been found for this gene. [provided by RefSeq, Dec 2009] (NCBI Entrez Gene Database, 9180)
Set type: biological term
Association: gene-biological term associations from literature-supported statements describing functions of genes
Measurement: association by literature curation

Genes (4):
- IL31RA (interleukin 31 receptor A)
- JAK1 (Janus kinase 1)
- OSMR (oncostatin M receptor)
- STAT5B (signal transducer and activator of transcription 5B)
